# MC-CAR

Organism: Homo sapiens
Source: Harmonizome dataset COSMIC Cell Line Gene Mutation Profiles
Set type: cell line
Association: gene-cell line associations by mutation of gene in cell line
Measurement: gene mutation by data aggregation

disease: hybridoma fusion partner (Cell Line Ontology, CLO_0007575)

Genes (320):
ABAT, ABCA2, ABCA8, ABCG5, ABHD14A, ABLIM1, ACAP1, ACY1, ADA2, ADCY4, ADORA2B, AGTPBP1, AHNAK2, AIFM2, ALAS2, AMPD3, ANAPC5, ANKAR, ANKRD36C, ANO3, AP2A1, APOB, ARHGAP25, ARHGAP28, ARSL,
ASB8, ASCC1, ATAD1, ATP10B, ATP5MG, ATP8B1, ATP8B4, B3GAT2, B4GALNT2, BEND2, BMP5, C6, CALML5, CAPN15, CARD11, CBFA2T3, CCDC33, CCDC89, CCNK, CCR6, CDK7, CERS6, CHRNG, CLDN10, CLEC17A,
CLU, CNN2, COL2A1, COL4A4, COL5A3, COX6B2, CPNE7, CPT1A, CRIP1, CRNKL1, CSMD3, CUBN, DAAM2, DACT2, DAGLA, DDI2, DENND4A, DHCR7, DHX36, DKK2, DNAH11, DNAH5, DPP10, DSP, DUS3L,
ECHDC2, ECT2, EEF1A1, ELFN2, EMC8, ENTR1, EPB41, EPS8L2, ERCC2, EXOSC5, FAM184B, FAM193B, FAM86C1P, FANCA, FATE1, FKBP4, FLNB, FLNC, FNDC3A, FRMD6, GBP1, GCNT4, GDAP1L1, GEMIN4, GGT1,
GPR149, GPRASP1, GRM4, GRM7, GSDME, GUCY2F, HARBI1, HDAC11, HEPACAM2, HIVEP3, HK1, HLA-C, HLA-DQB1, HNRNPH2, HOXC9, HRAS, HYDIN, IFI44, IGSF3, IL18BP, IMPG1, IMPG2, INO80D, INPPL1, IQGAP3,
ITGB3, IZUMO4, JAKMIP1, KCNAB1, KIAA0825, KIAA1671, KMT2D, KRT31, KRTAP9-6, L1CAM, LCMT2, LCORL, LGR6, LIPK, LMBR1L, LRIG1, LTB, LYPD3, MACO1, MAN2A1, MAP7D3, MATCAP1, MATK, MBOAT2, MEAK7,
MED4, MFSD6L, MIA2, MIOX, MOAP1, MRGPRX4, MROH1, MSLNL, MTTP, MUC17, MUC19, MUC4, MUCL3, MYCBP2, MYO10, MYO7B, NAV2, NBAS, NBEAL1, NCCRP1, NCKAP1L, NDUFA12, NFKB2, NNT, NOXA1,
NTRK3, NUFIP1, NUMA1, NXPE1, OCLM, OPHN1, OR4D2, OR4K1, OR4X2, OR7G1, OTOGL, OXGR1, P2RX2, PAN3, PCDHB18P, PCDHB7, PEX6, PF4, PKDREJ, PKHD1L1, PLEC, PML, POLD2, POLRMT, POM121L4P,
POTEF, PPP1R26, PRG4, PRKDC, PRR12, PRSS2, PSMD1, PTPN13, PUM3, RAB3IP, RALGAPB, RASAL1, RC3H2, REV3L, RGN, RGS7, RHBDD1, RNF217, RPL12, RPL3L, RPS6KC1, SCAF1, SCN10A, SCN7A, SCRN3,
SEMA6B, SH3BP5L, SI, SLC22A15, SLC22A2, SLC27A4, SLC2A5, SLC2A6, SLC2A9, SLC30A8, SLC9C1, SLFN12L, SLIT1, SLU7, SMC4, SNRK, SORCS1, SPATA31B1P, SPDL1, SRCAP, SRCIN1, SRGAP3, SRRM2, SRSF3, STAB1,
STAB2, STON1, STON1-GTF2A1L, STX7, SYNRG, SYT12, TADA1, TAF5, TANC2, TAS1R2, TBC1D3, TBL1Y, TCP10L2, TDRD5, TENM2, TET2, TGM2, TKFC, TMEM132D, TMEM170B, TMEM200C, TMPRSS9, TNRC18, TPRG1, TRAPPC10,
TRIML1, TRPM1, TSC22D2, TSNARE1, TSPAN8, TTC6, TTL, TTLL10, TTN, UBR2, UGT1A1, UGT1A10, UGT1A3, UGT1A4, UGT1A5, UGT1A6, UGT1A7, UGT1A8, UGT1A9, USH1C, VAV2, VNN2, VPS16, VWA3B, VWA5A,
VWDE, WDFY2, WDR37, WDR6, WDR87, WSB2, ZBTB11, ZNF304, ZNF33A, ZNF451, ZNF473, ZNF57, ZNF583, ZNF618, ZNF669, ZNF747, ZNF763, ZNFX1, ZNRF3, ZSWIM7
